Organism: Homo sapiens
Source: TFLink, small-scale evidence

Targets (5):
- CCND1 (cyclin D1): inferred by curator [TRRUST]; PMID 21377781, 29087512
- CDKN1A (cyclin dependent kinase inhibitor 1A): inferred by curator [TRRUST]; PMID 21377781, 29087512
- CDKN1B (cyclin dependent kinase inhibitor 1B): inferred by curator [TRRUST]; PMID 21377781, 29087512
- NFKB1 (nuclear factor kappa B subunit 1): inferred by curator [TRRUST]; PMID 29087512, 18752053
- RELA (RELA proto-oncogene, NF-kB subunit): inferred by curator [TRRUST]; PMID 29087512, 18752053

Transcription factor: FHL2 (four and a half LIM domains 2)
